Sfa2 iModulon
Pseudomonas aeruginosa PAO1, iModulonDB, dataset precise411

Regulator: Sfa2
Function: H2-T6SS/Secretion system (VI)
Category: Secretion System
Overlap with the known regulon: precision 50%, recall 100%
Method: independent component analysis of an RNA expression compendium
Expression variance explained: 0.74%

Member genes:
- PA0261: hypothetical protein
- PA0262: hypothetical protein [Function unknown]
- hcpC (PA0263): secreted protein Hcp [Function unknown]
- PA1510: hypothetical protein [Function unknown]
- PA1511: hypothetical protein [Function unknown]
- hcpA (PA1512): secreted protein Hcp [Function unknown]
- PA1656: hypothetical protein [Function unknown]
- PA1657: hypothetical protein [Function unknown]
- PA1658: hypothetical protein [Function unknown]
- PA1659: hypothetical protein [Function unknown]
- PA1660: hypothetical protein [Function unknown]
- PA1661: hypothetical protein [Function unknown]
- PA1662: ClpA/B-type protease [Post-translational modification, protein turnover,and chaperones]
- sfa2 (PA1663): transcriptional regulator [Transcription]
- PA1664: hypothetical protein
- PA1665: hypothetical protein [Signal transduction mechanisms]
- PA1666: hypothetical protein [Function unknown]
- PA1667: hypothetical protein [Function unknown]
- PA1668: hypothetical protein [Cell motility]
- PA1669: hypothetical protein [Function unknown]
- stp1 (PA1670): serine/threonine phosphoprotein phosphatase Stp1 [Signal transduction mechanisms]
- stk1 (PA1671): serine-threonine kinase Stk1 [Transcription]
- PA3291: hypothetical protein [Function unknown]
- PA3292: hypothetical protein [Function unknown]
- PA3293: hypothetical protein [Function unknown]
- PA3294: hypothetical protein [Function unknown]
- PA3486: hypothetical protein [Function unknown]
- pldA (PA3487): phospholipase D [Lipid transport and metabolism]
- PA3488: hypothetical protein [Function unknown]
- PA5266: hypothetical protein [Function unknown]
- hcpB (PA5267): secreted protein Hcp [Function unknown]
- PA5530: MFS dicarboxylate transporter [Amino acid transport and metabolism]
